GO term: 5.8S rRNA binding
Species: Rattus norvegicus
Database: Gene Ontology annotations
Description: Binding to 5.8S ribosomal RNA, a eukaryotic ribosomal RNA which forms a complex with 28S RNA.
Identifier: GO:1990932
Parent terms: is a rRNA binding
Aspect: molecular function
Evidence codes: IDA direct assay

Genes annotated directly (7):
- Rps13 (ribosomal protein S13): enables, IDA PMID:7251593
- Rpl19 (ribosomal protein L19): enables, IDA PMID:468846
- Rps9l1 (ribosomal protein S9 like 1): enables, IDA PMID:7251593
- Rps9 (ribosomal protein S9): enables, IDA PMID:7251593
- LOC120097492 (uncharacterized LOC120097492): enables, IDA PMID:7251593
- Rpl6 (ribosomal protein L6): enables, IDA PMID:468846
- Rpl8 (ribosomal protein L8): enables, IDA PMID:468846
